Organism: Homo sapiens
Source: ChEA3 tissue library, liver
Content: genes co-expressed with the factor in samples of this tissue

Co-expressed genes (300):
MNT, PAX8, PCBP1, MANEAL, ZBTB45P2, PMM2, GOLGA7B, RP11-435F17.3, ZBTB45, KCNK15, COG7, ARHGEF25, BEND3P3, SLC4A2, SYNM, LA16C-60H5.7, RP11-213G2.1, RPL12P14, RP11-1280N14.3, CSPG4P10, PAQR5, RAET1L, RP3-511B24.5, CARD14, CALCB,
DUXAP8, TPBGL, KIAA1614, BMS1P22, CATSPERZ, ZNF512, ITPRIPL2, DLGAP4, SAA1, RP11-495P10.10, SLCO3A1, TMEM231, LINC03124, BEND3P1, VSIG10, TCTN2, R3HDM2, LDHAL6B, SAA2, RNASE7, CYP27B1, AC093724.2, PFN1P6, ZNRF2P2, RAB40A,
PCBP2, ZFP92, PTCHD3P1, RP11-456N14.6, AC068279.3, RP11-1281K21.2, GLUD1P3, EEF1D, SLC25A24P1, DYNLRB2, SEPTIN14P19, SVIL2P, MAPK15, ZBTB45P1, AGAP5, RP11-848G14.2, BMS1P1, NBPF1, PCDHGA1, KCNIP2, DUXAP9, FAM238A, GALNT2, AC073135.8, CICP6,
ZNF205, RP11-295H24.3, SKOR1, CCDC192, RP11-723O4.3, BRI3BP, AC243587.1, HMGN2P5, AC108938.5, RP11-236F9.2, DNAAF4, RP11-55J15.2, RP11-134G8.6, HOXA4, SEC22B, MICE, AC027682.1, RP11-266K4.1, RP11-141C7.5, RP11-574E24.3, RP11-508N22.9, FBP2, SLC5A10, SMURF1, CSPG4P11,
RP11-123K3.4, BRD3OS, RPL23AP34, C3orf80, RP11-763B22.3, C1QTNF9B, RP11-795F19.5, RP11-104G3.2, FUT4, RP11-248C1.3, KLHL42, ZNF174, RP11-727A23.1, SNX18P26, NBPF5P, RP11-128B16.5, RP11-475I24.9, CICP16, GCSHP3, FAM91A3P, C14orf180, ZP3RP, H3-7, NUS1P2, HMGB3P20,
AC092835.2, RPS21P4, OR6U2P, CACNA1C, OR5BK1P, HMGN2P28, RP11-885B4.2, MRPL35P3, MIPEPP3, PPP1R2, PKD1L3, SCGB1A1, RP4-777O23.3, RP3-454G6.2, RP11-407P15.1, PFN1P3, AGAP14P, RP11-1221G12.2, LRRC37BP1, AC010642.2, PFN1P4, ST13P5, RP11-403I13.9, BANP, RP11-322E11.6,
ADAM20P1, CLDN34, RP11-27I1.4, TRIOBP, FKBP4, AC018804.6, ABCB1, OR2A9P, AC010547.9, RP11-330M2.4, RP11-1305N21.3, FADS2B, PYY2, TSSK2, RP11-10G12.2, SAXO5, RP11-403I13.4, NUP210P3, RP11-369J21.13, RP11-697N18.3, VPS11, RPL7P60, AC007389.1, RPL13AP25, SPDYE12,
DEFB109D, RP11-403P17.5, GPR79P, MT1DP, IDI2, SPNS1, RIOX1, SMURF2P1, FAM25A, RP4-614O4.11, CFAP99, RP11-274B21.13, NME2, LMAN1L, HSFY2, CDYL2, LIAT1, DCST1, MUC22, WDR90, H3P4, BP-2171C21.2, SAA2-SAA4, RP11-84A14.6, RP11-157L3.6,
CTD-2547E10.6, RP11-15B24.3, CCDC179, HCG22, MYOT, CDRT15P1, PELI3, SPINK7, OR5BT1P, AHCYP2, RNF2P1, PSMB3P2, AC009120.3, GAPDHS, CLCP1, CTD-2285G11.1, FAM91A1, ST3GAL1P1, BMS1P21, KIFC3, AC023908.1, CCPG1, TAS2R12P, RP5-1173I20.1, SIGLEC22P,
BMS1P2, CAMTA2, RP11-353N4.5, TSSK1B, AC007228.8, API5P2, SLC6A21P, BP-21264C1.1, XX-FW81066F1.2, AC018735.1, TEX12, OR2A1, EEF1DP2, HNRNPA1P62, CSNK2A3, MED28P7, ZNF705A, IFITM4P, HCG27, RP11-1277A3.2, MYADML2, RAB40AL, PPP1R2P2, RP11-342A23.1, CLCA4,
PCBP2P1, RP11-343C2.7, RPL13, RP11-403F21.4, SPDYE2B, RP11-382B18.5, FAM86B3P, GLUD1P6, RPL13P6, RP13-210D15.4, RP11-343C2.9, RP11-25H11.1, AC005779.2, ZNF705EP, ZNF219, RPSAP41, CTD-2207L17.1, DPPA2P4, RP11-262H14.11, TRIM26BP, RP11-690I21.3, CTD-2313N18.7, HMGN2P38, PGBD4P3, RP11-212P7.1,
OR6M3P, AC000095.12, RP11-741G21.1, FAM238B, FXYD6-FXYD2, ADAD2, CH17-478G19.2, ZNRF2P1, AC004840.8, RP11-43F13.1, RP11-303G3.6, RP5-937E21.8, PSPC1P1, AL365273.1, RP11-307N16.6, RP11-23J9.6, BMS1P4, RP11-345F18.1, RP11-346J10.2, CTD-2666L21.1, NBPF15, HNRNPCP2, TSTD3P, ESRRAP2, CTC-312O10.2

Transcription factor: NPAS2 (neuronal PAS domain protein 2)
